Organism: Caenorhabditis elegans
Source: WormBase anatomy annotations

Genes expressed here (4):
- elt-6 (Transcription factor elt-6): WBPaper00004833
- hlh-2 (Helix-loop-helix protein hlh-2): WBPaper00002826
- egl-18 (Putative transcription factor egl-18): WBPaper00004833
- hcp-3 (Histone H3-like centromeric protein hcp-3): uncertain, WBPaper00005281

Genes expressed here: WBPaper00040986 (25):
aptf-4, attf-2, B0310.2, ceh-32, ceh-43, cnd-1, eef-1A.1, egl-27, F16B12.6, fkh-4, hmg-1.2, isw-1, lin-1, lin-13, lsy-27, mep-1, mml-1, myrf-2, sdz-28, swsn-7, T22C8.3, tbx-11, tbx-9, tlp-1, ZK185.1

Structure: ABalapaa
embryonic cell
Identifier: WBbt:0006139
Parent terms: is a embryonic cell
